hsa-miR-4747-5p
Homo sapiens, Harmonizome dataset TargetScan Predicted Nonconserved microRNA Targets

Link: http://www.targetscan.org/cgi-bin/targetscan/vert_70/targetscan.cgi?mirg=hsa-miR-4747-5p
Set type: microRNA
Association: target gene-microRNA associations predicted using nonconserved miRNA seed sequences
Measurement: association by computational motif search

Genes (857):
FGF12, HIVEP3, LCE2A, C11orf16, ODAD2, KLK5, RRP9, CDC42, SRPK1, KRTAP4-11, TXNDC5, ASB3, RAPGEF3, ADRA1A, TMEM230, SLC34A1, RRAS2, GLT6D1, ARID4A, HLA-DPA1, PAAF1, FNDC9, TIPE2, PHKA1, TRIM27,
MYADM, TAL1, PURG, CDK4, KRTAP7-1, ARGFX, CD1C, CORT, PHF1, DUSP10, SLC7A14, ABCC5, POU6F1, ANKRD44, PGGT1B, NDC1, PCK2, ELF2, DNAJC27, TUBGCP4, MICAL2, SIX1, ATAD2, TMEM144, KRTAP4-8,
TNF, CARD16, DRD4, CSTB, CENPS-CORT, APCDD1, GPER1, GPR75-ASB3, S100A16, ZNF800, METTL25B, SMURF1, CDA, SLAMF6, PTDSS1, PACS1, OTULINL, CDSN, TSLIG2, MAML2, TRIM6-TRIM34, ZNF362, HCLS1, GAPDHS, COPG1,
KCNS1, ATP6V1F, OAS2, NKX2-5, BPIFA2, PRKDC, PMPCB, POLR2D, MSX2, PRKCH, SEMG2, IL19, AVPI1, SCYL2, PRICKLE2, GPKOW, SNIP1, ZIC1, PRIM2, TYSND1, SLC3A2, OR2H1, CPSF7, SAMD4B, GRIPAP1,
WASF1, TJP2, SETD6, FGF9, PIM2, PIAS3, HDDC3, ZNF648, HOXD11, TRIM34, OXCT1, ROMO1, PABIR3, GPR143, DOK3, DPH7, IKZF3, UBA6, HLA-E, ZNF70, LCE3E, AXL, CP, NME1, PRDM1,
GYPE, CHAC1, HSD3B7, DDX54, AARS2, ESRRG, PDE6D, GPD1, CTDSP1, KRTAP10-10, MAP2K1, MTNAP1, RIMS4, SLC37A2, CRYBB2, NUDT16, RESP18, KLLN, REPIN1, DERL1, TDRD10, LCE1E, CERS5, THAP11, TTBK1,
MAN2B2, SLC27A4, SHMT2, TYW1B, PRKRA, DPYD, TBX15, VEPH1, IFI44L, MPZL2, PLEKHS1, FAM3C, VAX2, FAM241B, SPTBN4, PCDH1, CA4, ADAM29, KATNIP, SPATA46, ARHGEF17, ZNF319, EPPIN, PIK3R6, SLC8A1,
ALPK1, SNTB2, LSM2, DNAJC25, RB1CC1, KLC1, SGPL1, HLA-DOA, CREB3L1, SDCCAG8, MAT1A, CARINH, ASB8, NSF, ANKRD53, CCKBR, SCNN1A, SYNGAP1, EPB41L5, ACSS1, PLAC4, LY6G6C, LINGO1, TYW1, NNAT,
METAP2, ADCY2, PIANP, ZFP3, DNPEP, GATD3, MRGPRX2, SMARCE1, MCRIP1, FBXW11, SPATA31D4, TBX19, MAPDA, HOXC11, NAA30, H2BC18, RBP2, LINC01587, PCIF1, YWHAG, PHLDB1, RFXANK, FCHSD1, CXorf49, MDFIC,
CXorf49B, DCAKD, TGFB2, SLC9C2, ZNF821, TIMELESS, GTF2E1, KLHL26, ST3GAL2, ZNF385A, PJVK, MME, MICOS10, ICAM1, DENND3, SLC35F2, VTCN1, NFYA, PHLPP1, KRT4, LAD1, SYNPO, MYL6, AP2M1, KRT76,
ZNF747, STEAP4, SH3GL2, MRPL22, SLC46A3, SLC39A14, S100Z, ROBO4, AQP4, ADCK1, KCNG4, PRXL2C, SCARA3, ZDHHC23, KCNN3, SEPTIN6, CASQ2, TTC28, NCSTN, RUSC2, PHF24, GDA, SIGLEC5, NRBP2, DGCR6L,
HOXB13, MTHFSD, PXT1, CSTF2T, CLEC1A, ZSCAN10, ATP2A1, LSM5, SPHKAP, EEF1A1, TNIP3, KCTD13, KIF21A, APOC2, CLCN4, METTL6, DGCR6, LILRA6, ZNF446, UBIAD1, CPS1, TIFAB, CCM2, CNNM2, HLA-A,
ZNF155, CD3D, PKLR, PRR34, CNPY3, UTY, GAB2, ZSCAN2, KIAA1671, CCDC86, PPIL2, TMEM139, VSX2, AMH, TMPRSS3, PI3, RBM22, ATPAF1, CCDC68, PPIA, COL1A1, SRSF10, SLC25A1, TSSC4, SLC39A3,
GRPR, UNC5CL, FLT4, SKA3, TPM4, TNS1, KRTAP10-6, RHOD, COMMD5, EDDM3B, CD68, ZSCAN25, TLK2, GCNT3, EHMT1, IDH3G, C20orf202, TMEM8B, ATF3, MYH9, MYD88, CD99L2, HABP2, TNNI1, BAIAP2,
ATP9B, DTWD2, NDUFA11, RNF24, ZBTB40, ATP8A2, CALML3, GFOD2, SEC14L2, SON, FLT3, COL10A1, LINC01565, TBC1D14, CYSLTR2, MAPKBP1, BTN3A3, CBX6, NSD3, RSPO4, RASGRP4, RUFY2, ABHD12, IL1RN, FOXP4,
ANO10, GDF6, CD8A, NOS3, MAPK8IP2, ANKRD1, PDGFB, TLE5, ARSD, APC2, PPM1E, UBP1, FASTKD4, VMA12, BDKRB2, UTF1, MYO7B, PLEKHB2, CEP170B, ZNF460, MARCHF6, B3GNT7, AACS, CPLX3, CD300LB,
IDE, LUZP1, ZER1, SLC6A1, GATA2, TMEM120B, AKT1, XPNPEP3, AP3D1, ATXN7L1, SIRPB2, PATZ1, PRKCI, POLQ, ASPH, SGK1, TMEM198, FBXW4, GRB2, SLC26A1, MAG, ZBTB4, LITAF, KDM8, SNAI1,
SMIM12, CYP1A1, ODF2, NUTM2D, ACTC1, TOMM40L, SEC14L4, KLF8, ADAM21, UBA3, SSPN, TRIM54, NCR3LG1, GPR173, KCNK10, FAM20B, SLC35F1, ZNF414, RAD51D, MIEN1, TAFA5, NUTM2G, NMUR1, CAPZA1, TRIM4,
RASGRP3, C16orf54, FGF19, RXRB, SIAH2, UQCR11, FOXRED1, ASIC1, MSC, DTX1, SHFL, SRGAP2, RNF187, SCPEP1, CANT1, WDR73, ANKRD13B, GJB4, TH, PPM1G, PLGLB2, FCER2, DNAJB8, NAP1L3, SNX20,
PLGLB1, EPHA1, AIF1L, RHBDD1, MLC1, NEU1, RALGDS, SCN4B, TPRA1, RNF112, CHDH, GRK6, CDK18, BTN3A2, NKD1, NXPH4, HPS3, UBE2L6, BTBD6, FZR1, NPM3, JTB, VCL, SPTB, CPLX4,
CAMKK2, RD3, HS1BP3, URM1, GPR158, INO80D, ATG2A, COMMD4, XKR4, LPIN2, CFL1, H2BC21, GPSM1, FIMP1, SORT1, CDK2AP2, TSSK6, TRPC3, ANKRD22, ELN, FOXRED2, KIF3A, CCDC184, TULP3, PDE6G,
SPAM1, FAM163B, DHX58, ENPP3, PAMR1, CD47, NUBPL, SLC14A2, IFIT2, RNF122, ZNF416, SETD1B, PDPR, PLEK2, PLP1, GFI1, NRP1, ADGRG5, CXCL5, SESTD1, HAND2, PYM1, URB1, DPH5, PSD4,
KLHDC1, ZNF445, SPATA31C1, GATA6, SUOX, SEMA4B, ARHGEF26, POT1, PIK3R3, CORO2B, ADH6, ANKRD36B, B3GAT3, CRACR2B, CADM1, FBXL20, PATL1, CIMIP2B, RIPPLY1, C1QTNF3, GIMAP7, FSCB, RAD1, NAT16, ST6GALNAC2,
MAN2A1, SPATA31D3, VCAN, WNT2, SRRD, SPATA31C2, IKBKE, EFNB1, ZBTB7A, SAMHD1, SEMA4D, KRT39, HOXD3, MBNL3, RUNDC1, FAM124A, PLLP, PTPRN2, PSME3, CSRNP1, SCN7A, LYL1, HCFC1R1, CDS1, PCDH15,
SNX27, FGF1, LRRC25, OPN5, CTBP1, FCMR, SCAMP5, TCP11L1, KLF13, FASTK, PLAAT5, CTSO, PPP1R16B, GFER, ABCG2, SLC9B2, NECAP2, NRSN2, ATP6V0A1, GLIPR1L2, ILRUN, APBA1, DCDC1, IQSEC3, TM2D2,
RPRD2, LMO2, DSG2, PNCK, SP5, CORO1B, TMEM150C, MINK1, MOK, ZBTB37, TMEM52B, ARHGEF6, SNAPC3, CTSA, POU2AF1, BCL9, PODN, HM13, CDKN1A, ZMYM1, MXD4, PGAP3, SFXN4, VPS39, RAB6D,
SF1, C19orf81, ZEB1, PLCH1, TMEM71, LAMTOR1, HAPLN2, ABR, TNFRSF10B, LY6D, UNK, TXNL4A, CFAP61, PNN, ATG16L1, FGD6, AFTPH, DAPK1, GATAD2A, IPO13, FHL1, PRICKLE1, LMAN2L, RCOR1, PCSK7,
ACRV1, LSM14A, RSKR, TFAP2D, GLYR1, GANC, TMEM62, RNLS, CYB561D2, SYN1, KCNK15, SELENOM, BMP3, VANGL2, LAPTM4B, VIPR1, COA1, SLC7A8, SLC25A25, CASKIN2, C19orf53, ALPG, C2, LTAP1, MAP2K7,
M6PR, ZBTB9, KDM2B, RABL2A, POLR1G, RABL2B, PDIK1L, BFAR, FAM219A, CCDC180, TMTC2, PLEKHJ1, COQ9, CDX2, GNAL, ADRB3, TFAP2B, UCP2, DDX21, ZNF213, MEPCE, CAMK1G, LASP1, ZDHHC5, DYNLT5,
NDOR1, EXD2, M1AP, RGS6, C19orf44, FBXO36, TCP10L, LRP5L, OTUD3, KCNIP4, KLHL28, SMU1, NAPA, PPIH, DNAJB6, PLXNA4, PATL2, PPP1R3C, AP2S1, CHIC1, HTRA3, NUP62, CD109, SLC18B1, ALDH1A3,
CD22, CNOT6L, TGIF1, CPEB1, DCTPP1, HOXB7, MTA1, PEX5L, AKR1E2, PPARGC1A, JMJD6, GLCE, TMEM135, THAP5, CCL5, ABL1, ENTPD1, CALHM1, TIMP4, CIDEB, PTP4A1, PLEKHG5, MAX, PAQR4, PRRT4,
NSDHL, TUBB, SELENON, TMEM181, MAOB, SLC22A12, TMEM178B, PRR11, DNMT3A, SNX1, EIF2AK1, SLC2A1, SPATA31A6, SLC25A42, NIPAL4, FOXQ1, ARG2, ISY1, MICALL1, OLFML2A, MECP2, SLC17A5, UBQLN2, AASDHPPT, TPP1,
TCOF1, CD1D, UBQLNL, TNN, SPATA31A3, MYO1D, ATXN2L, SPATA31A1, CYP8B1, TBC1D5, KRT74, ZNF785, SPAG6, BCLAF1, CHD1, RNF144B, SPATA31A5, P2RX7, ZNF496, AMER2, FAM107A, RNF185, SAT2, CACNA1H, GPSM3,
MBD3L2, WDR25, FLJ45513, OGN, IGDCC3, CRYBA2, C12orf75, ATP6V1C1, MXD3, GSN, GUCA2A, AP1S1, MBD3L3, SPATA31A7, ADGRL3, LIN28A, SVEP1, SNX32, HLA-G, CDX1, CBX7, HPCA, TNRC6A, MBD3L4, MBD3L5,
GPR37L1, GJB1, TMBIM1, THRA, TBC1D13, PRKN, GLB1L2
